# ZNF660 (zinc finger protein 660)

Organism: Homo sapiens
Source: ChEA3 tissue library, cervix
Content: genes co-expressed with the factor in samples of this tissue

Co-expressed genes (300):
CSF2RA, SCYL3, NANOG, FBXO48, RPS6KA6, AC010287.1, EYA1, SLC16A10, HS3ST3B1, B3GAT2, KCNJ3, RP11-217O12.1, DNMT3A, RP11-38O23.4, PLEKHA3, ZNF844, ZNF527, IZUMO2, CYP20A1, C3orf70, ZNF665, BTBD9, ZNF414, TPH1, PEAK3,
ARID3A, TNFRSF9, CABYR, DISP2, MORN3, TRMT9B, HOXA5, WDR31, CCNB3P1, FRMPD1, MOBP, NT5DC3, CCR4, CTSW, RPS27L, YWHAQP5, RP11-15G8.1, ENTPD1, APOBEC3D, RRN3P3, RP11-354K4.1, RPSAP48, TMBIM4, BEND2, CRPPA,
HIF3A, RBPJ, HEPACAM, BMPR1B, CAMK2B, CRB1, TRAPPC2B, PTGIR, RASGRP3, CYB5A, DOCK4, LY9, SDC3, CARD8, COXFA4L3, RP11-339B9.1, TNFSF13B, TNRC6C, ZNF280B, CCDC198, IGSF6, ZPR1, GPR85, CD47, ZNF688,
CTD-2245F17.3, LAIR1, EFCAB11, CD226, PBDC1, VRK3, NEK5, RP11-44M6.3, SHOX, HOOK3, VMAC, CADM1, PLA2G2D, PDGFA, SLC3A1, MYCBPAP, NAAA, LCMT2, NEUROD2, RPL21P135, KIN, COMMD6, RIPOR2, FPR3, SOX11,
DPPA4, SLC29A4, CD160, RP11-346I3.2, CLEC4E, GTF2H5, KCNJ2, TSLIG1, ST8SIA4, FCER1G, NSRP1, CD86, SLITRK2, ZNF90, SPATA17, AICDA, CTC-479C5.12, GLRX, LRRC69, USP8, AC090498.1, AC069542.1, ZNF382, SPP1, RPL3P4,
MARVELD3, ZKSCAN3, TYROBP, RP1-296G17.3, FCAR, CD58, ITGAX, PCDH9, APOC1, RBFOX3, RHBG, HCST, USP4, RP11-1072C15.1, TRIM38, EFCAB12, ANKRD12, AL513523.1, AL513523.2, HLA-DMA, MAP3K7CL, TFEC, DACT3, SLC11A1, SCRG1,
LANCL3, LAMTOR3, KMO, RSKR, RP11-405L18.4, RP11-314A20.1, CSMD1, NPFFR1, CLEC4D, LIMS1, LPXN, RPL36A-HNRNPH2, RP11-382D8.5, CTSLP2, ASAH1, SERPINB9, GPALPP1, CASP4, GPR84, CD300E, CCL22, DAPK2, FOLR2, LY96, RP11-7F17.1,
SNRNP35, ARHGAP15, CWC25, PNPLA8, TRIM13, ZFP14, MRPS17P1, RP11-113I24.1, SAMSN1, TAOK3, CD53, CTB-63M22.1, CLEC5A, RPL21P131, CALCOCO2, EVI2A, MILR1, RP5-859M6.1, TNIP3, TBXAS1, NR1I3, LMNTD1, ADA2, LILRA2, HAMP,
MCF2L2, C1orf54, IQGAP2, HAVCR2, ZNF570, ARID4B, SLC9A4, DRAXIN, CD28, EYA3, HLA-DRA, ZNF568, CLEC12A, SDCCAG8, TNFAIP6, AIF1, HRG, CTSS, KCNJ15, MAFF, COX17, C9orf72, PIK3R5, GALM, GRM3,
MYO9A, CYTIP, CYBB, EMC3, SELENOK, PDE6B, RBX1, RPS3AP5, GK, NPC2, RUNX3, ZNG1C, ZNF347, IL5RA, CORIN, ZNF506, RSRC1, EREG, LGALS2, CREM, CDKAL1, ATAD3C, MS4A6A, LIPH, MARVELD2,
HLA-DRB3, RP11-48B14.1, AQP9, LCP1, AARD, GSAP, ATG3, AC079907.1, OR7E5P, OR8X1P, PPBPP1, RP1-276J11.3, RP11-453N3.7, RP11-757O6.7, RP11-962G15.2, RP11-98H4.1, RP4-562D20.2, SNX3P1Y, YPEL5P3, ZNF114P1, LPAR4, OR13C4, RP11-490D19.11, CD33, SLC31A2,
LRG1, SERPINA1, AC010886.2, RPL21P38, HLA-DQA1, AC004062.2, AC005255.6, BMP15, KRTAP9-9, OR2AJ1, OR2M1P, OR4D10, OR52S1P, OR52Z1, OR5AS1, OR6Y1, REG1CP, RP11-1081L13.5, RP11-432M8.20, RP11-736K12.1, RP11-74D3.2, RPL7AP72, COMP, RP11-688D15.2, RP11-307A17.2
